GO term: N-acetylneuraminate lyase activity
Species: Macaca mulatta
Database: Gene Ontology annotations
Description: Catalysis of the reaction: N-acetylneuraminate = N-acetyl-D-mannosamine + pyruvate.
Identifier: GO:0008747
Parent terms: is a oxo-acid-lyase activity
Aspect: molecular function
Evidence codes: IBA biological aspect of ancestor; IEA electronic annotation

Genes annotated directly (1):
- NPL (N-acetylneuraminate pyruvate lyase): enables, IEA; IBA
